Organism: Caenorhabditis elegans
Source: WormEnrichr library GO Biological Process AutoRIF
Set type: genes linked to the term through PubMed papers that mention both

Genes (75):
acdh-12, age-1, apm-3, brc-1, brd-1, casy-1, catp-5, catp-6, catp-7, ccpp-1, cdc-42, ced-1, ced-2, ced-5, chup-1, clk-1, cosa-1, daf-11, daf-16, dlg-1, dli-1, dyf-18, dyf-5, dyn-1, eat-2,
egl-4, elt-2, exl-1, F21D5.3, fath-1, flcn-1, fpn-1.1, gck-2, gcy-9, glb-1, glo-1, glo-3, glo-4, glod-4, glr-1, hlh-30, hsp-16.2, ina-1, lig-4, lmp-1, mdt-15, mdt-28, misc-1, mlt-2, mlt-3,
mlt-4, nekl-2, nekl-3, nuaf-1, nuaf-3, osm-3, pgp-1, pgp-13, rab-35, rab-5, rad-51, rme-1, rme-4, sid-1, sid-3, skn-1, slc-25A37, syp-3, tax-2, tax-4, tbc-10, ttll-11, unc-50, vab-3, wve-1

Set: protein transport (GO:0015031)
